Transcription factor: BHLHE41 (basic helix-loop-helix family member e41)
Species: Homo sapiens
Database: ChEA3 tissue library, osteoblast
Content: genes co-expressed with the factor in samples of this tissue

Co-expressed genes (300):
BMPER, GAS6, BACE2, STARD5, CCN3, NFASC, TIMM8AP1, TMEM255B, NPAS1, SERPINE2, SLC9A1, STAT1, GREM1, TMEM63B, HRK, COLGALT1, MRAS, INA, TNFSF18, GBA1, CCDC74A, CCND1, CTSK, KCNS1, DNASE2,
CTSB, SLC22A23, SIL1, HEPH, VDR, ANKRD30BP1, ANKRD34A, FTH1P10, HSD17B6, DNAI3, HLA-DPB1, PAMR1, EXTL1, ROS1, SHANK1, KIAA1549, CPED1, GRINA, EGFLAM, AMZ1, CHPF2, SYT12, DPP4, KRT31, GLMP,
VAC14, FLVCR2, RP11-494K3.2, FHOD3, PTPRN2, DPP7, HOXC8, CFAP53, CTSZ, SH3BGR, MMP2, SUSD2, KIF3C, PAQR7, MYO1D, PCED1B, RAB36, PSG1, ABI3BP, CEP170B, FTCDNL1, NKX3-1, AC090094.1, RP11-371A22.1, NAGLU,
LIMK1, IL34, SMPD1, HOXC9, APOL1, IRX2-DT, NINJ2, SLC10A3, MOGS, TMEM150A, TMEM44, SH3BP5L, CD63, LOXL4, SLC17A9, FAM3C2P, CARD9, ZNF365, GLB1L, RP11-240G22.1, RCN1P2, DNAH5, ILDR2, RP11-32B5.1, TNFRSF11B,
CYP4F35P, AC136352.3, C3orf18, NLRP10, UPP1, CH17-262O2.2, DUXAP8, NUCB1, RP11-288E14.2, ADGRE5, SUPT6H, CTTN, DOCK10, CYB5R1, SLC49A3, ARFGAP1, SGIP1, TTC8, PNPLA3, CEMP1, RP1-241P17.4, TAOK3, STYK1, SLC4A3, RP11-411B10.5,
ATP6AP1, MLPH, HLX, SDF4, SPP1, RP11-46H11.2, ITGB2, KRTAP1-5, MAPRE3, MCOLN1, SBSN, FRMD7, GM2A, MT-ATP8, FCHSD1, ZFYVE27, HEXB, NLRP1, ABCC3, C3orf80, P3H3, WHRN, IRX3, UXS1, DCSTAMP,
FAM184B, TPP1, ELOCP21, RP11-577H5.5, CTLA4, RP11-757O6.6, TRIM54, SLC31A2, ARHGAP27, TPST2, CCN6, TRIM25, VPS53, SLC1A2, DHDDS, ITGA3, RAB7A, HFE, CTD-2287O16.1, TAMALIN, ZNF23, LYNX1, RIPK3, LETM1P2, CHPF,
CD80, CTSA, MAFIP, CCDC9B, EPG5, FTH1P16, CCDC158, CSF2RB, SGSH, UAP1L1, CDK20, EIF4EP2, DRAM1, SVIL, GALNT5, CACNA2D1, NBEAP3, SLC35B2, ATP6V0A1, CCDC89, TRPV2, GAK, IQSEC2, FAP, DCDC2,
RBM22P3, SCPEP1, PLXNB3, PCDHGA4, MROH1, SEMA7A, PHOSPHO1, TANGO2, ABCF3, PCYOX1L, MAN2B2, KLK5, LACTB, PLK3, CPNE7, UBBP1, PDIA6, FST, EPYC, SLC38A7, TIMP1, RENBP, RP11-34P13.16, CCDC74B, SLC20A1,
ZDHHC8, PLA2G5, LEP, MESD, PLXNA3, EGR2, CD36, PADI2, BANK1, LINC02881, ZNF274, RP11-274B21.3, CTD-2021A8.3, SH3TC1, MTND6P4, CX3CR1, MAST3, RHBDF1, FTLP3, NAGPA, AC098614.2, PAFAH2, SAMD4B, FTH1P3, RP1-200G19.1,
CH507-42P11.8, SLC38A10, RP11-803A13.1, TMEM140, SCN8A, SLC17A5, CCDC188, AC016582.2, RAB11FIP5, CRYM, DPAGT1, SHROOM1, RP11-34P13.15, PLEKHM1, ACP2, TMEM178B, IRX2, AC005522.6, PXDC1, ASAH1, HLA-DPA1, AMPD2, PCDHGA12, FAM234A, ITPR3,
CST6, ANKRD30B, GAPDHP15, HMGXB3, A4GNT, TP63, LYPD6B, TBC1D2, CTD-2054N24.1, AL589743.1, RHOT1P1, SLC39A7, ABHD16B, KCTD13, HOXC4, RAB43, TMEM130, PPIB, SNX18P26, SELENON, HOXA10-HOXA9, COL10A1, CLCN7, GBA1LP, PRELID3A
